# cellular response to pyrimidine ribonucleotide

Organism: Mus musculus
Source: Gene Ontology annotations
Aspect: biological process
Evidence codes: IBA biological aspect of ancestor; IEA electronic annotation; ISO sequence orthology

Any process that results in a change in state or activity of a cell (in terms of movement, secretion, enzyme production, gene expression, etc.) as a result of a pyrimidine ribonucleotide stimulus.

Genes annotated directly (2):
- Actr3 (ARP3 actin-related protein 3): involved in, IEA
- P2ry6 (pyrimidinergic receptor P2Y, G-protein coupled, 6): involved in, IBA; ISO; IEA

Identifier: GO:1905835
Parent terms: is a cellular response to nitrogen compound; is a cellular response to oxygen-containing compound; is a response to pyrimidine ribonucleotide
